Organism: Caenorhabditis elegans
Source: Gene Ontology annotations
Aspect: biological process
Evidence codes: IGI genetic interaction; IMP mutant phenotype

Genes annotated directly (3):
- oma-1 (CCCH-type zinc finger protein oma-1): involved in, IGI with tra-2, oma-2 PMID:11702779; IGI with oma-2 PMID:11702779
- oma-2 (CCCH-type zinc finger protein oma-2): involved in, IGI with oma-1 PMID:11702779; IGI with oma-1, tra-2 PMID:11702779
- atz-1 (Protein atz-1): involved in, IMP PMID:28696027

GO term: oocyte morphogenesis
The process in which the structures of an oocyte are generated and organized. This process occurs while the initially relatively unspecialized cell is acquiring the specialized features of an oocyte.
Identifier: GO:0048601
Synonyms: oocyte morphogenesis during differentiation
Parent terms: is a cell morphogenesis; is a developmental process involved in reproduction; part of oocyte development
